Relations of Homo sapiens OGFRL1 in curated interaction databases, through Pathway Commons

OGFRL1 interacts with CDK4 (IntAct/BioGRID) [PMID 26186194, 28514442, 33961781]; SELENBP1 (BioGRID) [PMID 33961781].